microRNA set: Pyrimidine metabolism
Species: Homo sapiens
Database: miEAA, miRPathDB KEGG mature

microRNAs (12):
- hsa-let-7b-5p
- hsa-miR-1271-3p
- hsa-miR-193b-3p
- hsa-miR-219b-3p
- hsa-miR-31-3p
- hsa-miR-34a-5p
- hsa-miR-381-5p
- hsa-miR-422a
- hsa-miR-4709-5p
- hsa-miR-494-5p
- hsa-miR-550a-3-5p
- hsa-miR-550a-5p
